# Motor Cortex-cluster-VIP+ WNT4+ Layer 1-2 GABAergic Neuron

Organism: Homo sapiens
Source: Enrichr library Azimuth 2023
Set type: marker genes of a cell type
Resource: https://azimuth.hubmapconsortium.org/

Genes (9):
- CCK (cholecystokinin)
- CFAP47 (cilia and flagella associated protein 47)
- CNR1 (cannabinoid receptor 1)
- GABRG1 (gamma-aminobutyric acid type A receptor subunit gamma1)
- NECAB2 (N-terminal EF-hand calcium binding protein 2)
- ROBO1 (roundabout guidance receptor 1)
- SORCS3 (sortilin related VPS10 domain containing receptor 3)
- VIP (vasoactive intestinal peptide)
- WNT4 (Wnt family member 4)
